Organism: Homo sapiens
Source: Harmonizome dataset DisGeNET Gene-Disease Associations
Set type: disease
Association: gene-disease associations curated from genetic association studies
Measurement: genetic association by data aggregation from genome-wide association and other genetic association studies

Genes (21):
AGPS, ALG12, BHLHA9, COL11A1, COL11A2, COL2A1, DDRGK1, FGFR3, FLNB, GDF5, HDAC4, IHH, INPP5E, PLOD2, POLR3A, PUF60, SLC26A2, TAPT1, TBX15, TBX4, ZBTB16

Set: Congenital Hypoplasia Of Femur
Link: https://www.disgenet.org/browser/0/1/0/C0345375
